Mature Astrocyte, Brain
Mus musculus, CellMarker 2.0

Cell Ontology: CL:0002627
Papers: Macroglial diversity: white and grey areas and relevance to remyelination. Cellular and molecular life sciences : CMLS 2020 (PMID 32648004)
Tissue: Brain
Condition: normal

Marker genes (5):
- Aldh1l1 (aldehyde dehydrogenase 1 family, member L1): experiment (PMID 32648004)
- Pla2g2a (phospholipase A2, group IIA (platelets, synovial fluid)): reported as Pla2; experiment (PMID 32648004)
- S100b (S100 protein, beta polypeptide, neural): experiment (PMID 32648004)
- Aldoc (aldolase C, fructose-bisphosphate): experiment (PMID 32648004)
- Acsgb1: experiment (PMID 32648004)
